# ammonium transmembrane transport

Organism: Drosophila melanogaster
Source: Gene Ontology annotations
Aspect: biological process
Evidence codes: IBA biological aspect of ancestor; IEA electronic annotation; IMP mutant phenotype

The process in which ammonium is transported across a membrane. Ammonium is the cation NH4+.

Genes annotated directly (2):
- Rh50 (Rh50): involved in, IMP PMID:34111404; IEA; IBA
- Amt (Ammonium transporter): involved in, IMP PMID:34111404; IEA; IBA

Identifier: GO:0072488
Synonyms: ammonium membrane transport
Parent terms: is a transmembrane transport; is a nitrogen compound transport
